microRNA set: GART
Species: Homo sapiens
Database: miEAA, miRTarBase mature

microRNAs (7):
- hsa-miR-484
- hsa-miR-615-3p
- hsa-miR-320a-3p
- hsa-miR-342-3p
- hsa-miR-18a-3p
- hsa-miR-769-5p
- hsa-miR-744-5p
